rhombomere 3
Danio rerio, FishEnrichr library Phenotype GeneRIF

Set type: genes linked to the term through PubMed papers that mention both

Genes (16):
- hoxb1a (homeobox B1a)
- ntn4 (netrin 4)
- supt5h (SPT5 homolog, DSIF elongation factor subunit)
- ntn2 (netrin 2)
- spry4 (sprouty homolog 4 (Drosophila))
- pcdh19 (protocadherin 19)
- meis1b (Meis homeobox 1 b)
- ppp1r14aa (protein phosphatase 1, regulatory (inhibitor) subunit 14Aa)
- crip2 (cysteine rich protein 2)
- cyp26c1 (cytochrome P450 family 26 subfamily C member 1)
- egr2b (early growth response 2b)
- irx1b (iroquois homeobox 1b)
- wnt3a (wingless-type MMTV integration site family, member 3A)
- irx7 (iroquois homeobox 7)
- gas7a (growth arrest specific 7a)
- tshz1 (teashirt zinc finger homeobox 1)
